Organism: Homo sapiens
Source: Enrichr library CCLE Proteomics 2020
Set type: proteins with high abundance in a cell line or tissue by mass spectrometry
Resource: https://portals.broadinstitute.org/ccle

Genes (925):
AAAS, AARS2, ABAT, ABRAXAS1, ACADM, ACADVL, ACIN1, ACSS3, ADA, ADAMTS12, ADARB1, ADD1, ADGRG2, ADGRL1, ADGRL2, ADGRL3, ADNP, ADRA2A, AEBP1, AFAP1L1, AFF1, AFF4, AGK, AGPAT1, AGPAT4,
AGRN, AHCTF1, AHDC1, AIF1L, AIFM1, AK2, AKIRIN2, ALG6, ALPK3, ALPL, AMBRA1, ANGEL2, ANK2, ANKEF1, APC, APC2, APOE, AQP5, ARGLU1, ARHGEF17, ARID1A, ARID1B, ARID4B, ARID5B, ARL13B,
ASH2L, ASPNAT, ASXL1, ASXL3, ATF2, ATF6, ATM, ATP2B2, ATP2B4, ATPAF1, ATXN1, ATXN1L, B3GALT6, BACC1, BAD, BAZ2B, BBX, BCAM, BCAT1, BCKDHA, BCKDHB, BCL6, BCL7B, BCL7C, BCL9,
BEND3, BHLHE41, BMP2K, BMP7, BNC2, BNIP3, BRCA1, BRD3, BRD8, BRMS1L, BST2, BTN3A1, BTN3A2, BTN3A3, C14orf93, C19orf47, C1orf226, C1QTNF6, C2orf42, C5orf24, C6orf136, C6orf89, C8orf82, C9, CA5B,
CALD1, CAPZA1, CAPZB, CAVIN2, CBX2, CC2D2A, CCDC106, CCDC14, CCNT2, CCNYL1, CD109, CD47, CDH5, CDH6, CDK5RAP2, CDYL, CELSR2, CEP128, CEP57, CEP63, CEP68, CEP72, CEP85L, CEP89, CERS1,
CERS4, CFI, CHAMP1, CHCHD3, CHCHD7, CHD3, CHD4, CHD5, CHD6, CHD7, CHD8, CHI3L1, CHL1, CHTF18, CIC, CIZ1, CLK2, CMTM3, CNTNAP1, COL18A1, COL26A1, COL3A1, COL4A1, COL9A3, COLGALT2,
COP1, COQ8B, COX6C, COX7A2L, CP, CPOX, CPQ, CRB2, CREB5, CREBBP, CREBRF, CROCC, CTBP1, CTNNAL1, CTNND2, CXCR4, CXXC5, CYBRD1, CYP1A1, CYP1B1, DAB2IP, DACH1, DBN1, DBT, DCAF6,
DCAF8, DCDC2, DDX46, DEDD, DENND2B, DES, DGLUCY, DHRS1, DISP2, DLD, DMAP1, DNAJB5, DNAJC11, DNAJC30, DOCK3, DPEP3, DPP4, DPY19L4, DRC10, DSCC1, DSN1, DTNA, DYNLL1, E2F3, E2F7,
EBF1, EBF3, ECI2, EFNB1, EHMT1, EHMT2, ELF2, ELOA, EMP3, EMSY, EMX1, EP400, EPB41L2, EPB41L5, EPC2, ETFRF1, EXT1, EXTL2, EXTL3, EYA4, FABP3, FAM162A, FARP1, FASTK, FBLN2,
FBN2, FBXL17, FBXL19, FBXL4, FBXO46, FILIP1, FILIP1L, FIS1, FKBP10, FKBP5, FKBP7, FLYWCH1, FMC1, FOSB, FOXP4, FOXRED1, FOXRED2, FRMD3, FRRS1, FSTL1, FUS, FYN, FYTTD1, FZD6, FZD7,
GADD45GIP1, GARRE1, GAS1, GATAD2B, GATB, GCDH, GGT5, GLI3, GLIPR2, GLIS3, GLMP, GLT8D2, GMEB1, GMEB2, GNAI1, GNB1, GOLIM4, GON4L, GPATCH1, GPC4, GPS2, GRAMD1A, GTF2H1, GTF2I, GTF2IRD1,
GTF3C1, GTF3C5, GTPBP8, GUCY1B1, HASPIN, HDAC1, HDAC3, HDGFL2, HEG1, HHIPL2, HIBCH, HIPK1, HIVEP3, HLTF, HMBOX1, HMG20B, HMGN3, HMGN4, HNRNPA0, HNRNPH1, HNRNPUL1, HOMER2, HOMEZ, HP1BP3, HRAS,
HSF2, HSPG2, ICAM5, ICOSLG, IDUA, IFI44, IFI6, IFT172, IFT70A, IGFBP2, IGFBP5, IGFBP7, IGFBPL1, IL1R1, IMMP2L, ING2, ING3, INTS12, INTS13, INTS14, INTS6L, ISCA1, ISOC2, ITIH5, ITM2C,
ITPR2, ITSN1, IVD, JADE3, JCAD, JDP2, JMJD8, JPH2, JPH3, KANSL3, KAT14, KAT2B, KAT5, KAZN, KCTD1, KCTD16, KDM3B, KDM5B, KDM6B, KDM7A, KHSRP, KIAA1328, KIAA1549, KIF3C, KIRREL1,
KLHL29, KLK11, KLK5, KLK8, KLRG2, KMT2A, KMT2B, KMT2C, KNDC1, KRABD3, KRAS, L3MBTL3, LAMA5, LAMB2, LAMC1, LAS1L, LCA5, LDB1, LGALS1, LIMK2, LIN28B, LMAN2L, LMF1, LMO4, LMOD1,
LRIG3, LRRC8C, LRRC8D, LRWD1, LSAMP, LTBP1, LTBP4, LUC7L3, LUZP1, MACF1, MAD1L1, MAD2L2, MAF, MAP7D2, MARCHF5, MASTL, MATR3, MBD3, MBIP, MBOAT1, MCAT, MCM3AP, MDN1, MECOM, MED1,
MED7, MEGF6, MEIS1, MEX3A, MFAP2, MGA, MIB2, MICAL2, MICOS10, MIER1, MIMS2, MIS12, MLH3, MLLT1, MPDU1, MPDZ, MPHOSPH8, MRAS, MRE11, MRPL43, MRPS2, MRPS23, MRPS28, MRPS31, MRPS6,
MSANTD2, MSANTD4, MSX1, MTARC1, MTBP, MTDH, MTFR1L, MTPAP, MTX1, MUC17, MUC21, MYEF2, MYLK, MYSM1, MYT1, N4BP3, NAB1, NAIF1, NASP, NAT14, NBN, NCAM1, NCBP2, NCOA5, NCOR1,
NDC1, NDUFB1, NECTIN2, NECTIN3, NEFH, NES, NEXN, NFIA, NFIC, NFRKB, NHERF2, NIBAN3, NKAPD1, NKD1, NKTR, NMNAT1, NOL9, NOS1AP, NOTCH2, NOVA1, NPR3, NPTN, NR2C2, NR2F6, NRAS,
NSMF, NSUN4, NUBPL, NUMA1, NUP153, NUP214, NUP62, NUP88, NUP98, NVL, OAF, ODF2, ORC3, OTULINL, OXCT1, P3H1, P3H3, PALM, PANX2, PARD3B, PARD6B, PARP1, PAX1, PAX8, PAXBP1,
PAXIP1, PBX1, PBX3, PBXIP1, PCDHB10, PCDHGA10, PCDHGB3, PCDHGC3, PCNT, PCNX3, PDHA1, PDHB, PDIA5, PDK1, PDK2, PDLIM4, PDPR, PDS5B, PDZD2, PEAK1, PELP1, PER1, PEX14, PGAP1, PHF20L1,
PHF21A, PHF23, PHF3, PHF5A, PHIP, PHLDB2, PHOX2B, PIAS3, PKNOX1, PLA2G2A, PLAG1, PLAGL2, PLD2, PLEKHA4, PLEKHG1, PLLP, PLXDC2, PLXNA2, PLXNA4, PMPCA, PMPCB, PNISR, PNMA1, PNMA5, PNMA8A,
PODXL, POGK, POGZ, POLI, POMGNT1, POMT2, PPDPF, PPHLN1, PPOX, PPP1R16A, PRAF2, PRDM16, PRDM2, PRKCI, PRKDC, PROCR, PRORP, PRPH, PRR14, PSPC1, PTGS1, PTK7, PTPN13, PTPN14, PTPRD,
PTPRG, PTPRS, PUF60, PXDN, PYROXD2, QKI, QPCTL, QRSL1, QSER1, RAB11FIP2, RAB29, RAB36, RAB6B, RABL3, RAD50, RADX, RAI14, RANBP2, RAPGEF3, RAPGEF4, RASSF8, RBBP4, RBBP6, RBBP7, RBM10,
RBM26, RBM27, RBM39, RBMXL1, RCC1, RCN3, RCOR3, RDH13, RERE, REST, REV3L, RFTN1, RFWD3, RFX1, RFX5, RFXAP, RHOT2, RHOU, RHPN1, RIF1, RIPOR2, RLF, RNF111, RNF139, RNF2,
RNF20, RNF26, RNF40, RNPC3, RNPS1, ROR2, RPRD2, RSAD1, RSBN1L, RSF1, RSRC1, RYK, S100A1, SAFB, SAFB2, SALL1, SAP130, SARDH, SARS2, SBSPON, SCAF4, SCAF8, SCAI, SCARF2, SCMH1,
SCRIB, SDC2, SDC3, SDHD, SELENOF, SELENON, SEMA3F, SENP3, SENP7, SESN3, SETD1A, SETD9, SETX, SF3A1, SF3B1, SFMBT1, SFPQ, SFXN2, SFXN5, SGPP2, SH3BP4, SINHCAF, SLC22A23, SLC25A12, SLC25A13,
SLC25A23, SLC25A26, SLC25A29, SLC25A30, SLC27A3, SLC2A10, SLC2A12, SLC2A6, SLC33A2, SLC34A2, SLC35B3, SLC35E2B, SLC39A4, SLC45A4, SLC4A11, SLCO2A1, SLIT2, SLIT3, SLPI, SMARCA4, SMARCAL1, SMARCB1, SMARCC1, SMARCE1, SMIM12,
SMPD4, SNAPC1, SNRNP70, SNRPB, SON, SORBS2, SORBS3, SOX13, SOX17, SOX5, SOX6, SP4, SPARC, SPECC1, SPEG, SPEN, SPICE1, SPIDR, SPIN1, SPON1, SPRED2, SPX, SRRM2, SRSF10, SRSF11,
SRSF4, SRSF5, SS18L1, SSBP1, SSBP3, SSBP4, SSX1, ST6GALNAC1, STRA6, STX18, STXBP4, SUCLA2, SUCLG1, SULF1, SUPT20H, SUSD2, SUV39H2, SVIL, SYDE2, SYNGR3, SYNPO, TAF11, TAF13, TAF3, TAF4,
TAF5, TAF9B, TASOR2, TBC1D31, TBCCD1, TBL1XR1, TCEA2, TCERG1, TENM2, TENM4, TEX10, TFDP2, TFPT, TGFB2, THAP12, THBS3, THNSL1, THOC6, THRAP3, THSD4, TIA1, TIGD5, TLL2, TM7SF2, TMC1,
TMEM126B, TMEM131, TMEM160, TMEM175, TMEM184B, TMEM201, TMEM231, TMEM268, TMEM35A, TMEM39B, TMOD1, TMTC4, TNFAIP2, TNS1, TOMM40L, TOR1AIP1, TP53, TP53BP1, TP53BP2, TP53I11, TPM2, TPST1, TRA2B, TRAK1, TREM1,
TRIM33, TRIM38, TRIM62, TRIT1, TRMT10C, TRRAP, TSPAN9, TTC3, TTC33, TTC7B, TUB, TULP3, TWSG1, TXNDC12, UBE2J2, UGT2B4, UIMC1, UNC5C, UNKL, UQCRB, UQCRC1, UQCRFS1, USF1, USF2, USH2A,
USP28, USP33, USP48, USP6NL, VAMP2, VAMP3, VANGL2, VASN, VDAC1, VIM, WAC, WARS2, WDR18, WDR5B, WLS, WNT10A, WT1, XIRP2, YEATS2, YIF1B, ZBTB11, ZBTB17, ZBTB2, ZBTB24, ZBTB34,
ZBTB35, ZBTB4, ZBTB40, ZBTB46, ZBTB48, ZC3H13, ZC3H14, ZC3HC1, ZCCHC17, ZCCHC24, ZFP1, ZFP62, ZFP64, ZFPM2, ZHX1, ZHX2, ZHX3, ZIC5, ZKSCAN8, ZMAT5, ZMYM1, ZMYM2, ZMYM3, ZMYM4, ZMYM6,
ZMYND8, ZNF148, ZNF16, ZNF205, ZNF219, ZNF250, ZNF292, ZNF326, ZNF331, ZNF35, ZNF362, ZNF423, ZNF428, ZNF430, ZNF444, ZNF462, ZNF484, ZNF496, ZNF512, ZNF512B, ZNF521, ZNF544, ZNF574, ZNF580, ZNF581,
ZNF598, ZNF618, ZNF623, ZNF624, ZNF629, ZNF644, ZNF655, ZNF658, ZNF66, ZNF687, ZNF696, ZNF701, ZNF747, ZNF771, ZNF827, ZNF841, ZNF865, ZNF93, ZRANB2, ZRANB3, ZRSR2, ZSCAN20, ZSCAN21, ZSCAN26, ZZZ3

Gene list: KURAMOCHI OVARY TenPx15
